Relations of Homo sapiens NBPF25P in curated interaction databases, through Pathway Commons

NBPF25P interacts with TRIM25 (BioGRID) [PMID 29117863].